microRNA set: Slc29a4
Species: Mus musculus
Database: miEAA, miRTarBase mature

microRNAs (1):
mmu-miR-297a-5p
